GO term: cellular response to muramyl dipeptide
Species: Mus musculus
Database: Gene Ontology annotations
Description: Any process that results in a change in state or activity of a cell (in terms of movement, secretion, enzyme production, gene expression, etc.) as a result of a muramyl dipeptide stimulus. Muramyl dipeptide is derived from peptidoglycan.
Identifier: GO:0071225
Parent terms: is a response to muramyl dipeptide; is a cellular response to nitrogen compound; is a cellular response to oxygen-containing compound
Aspect: biological process
Evidence codes: IDA direct assay; IEA electronic annotation; ISO sequence orthology; ISS sequence or structural similarity

Genes annotated directly (5):
- Irf5 (interferon regulatory factor 5): involved in, IEA; ISO
- Nod1 (nucleotide-binding oligomerization domain containing 1): involved in, IEA; ISO
- Nod2 (nucleotide-binding oligomerization domain containing 2): involved in, ISS; ISO
- Ptpn22 (protein tyrosine phosphatase, non-receptor type 22 (lymphoid)): involved in, IDA (occurs in myeloid dendritic cell; causally upstream of negative regulation of p38MAPK cascade; causally upstream of positive regulation of ERK1 and ERK2 cascade) PMID:23991106; ISO
- Ripk2 (receptor (TNFRSF)-interacting serine-threonine kinase 2): involved in, IDA PMID:17947236; ISS; IEA; ISO

Genes annotated directly: involved in, ISS; IEA; ISO (5):
Ldoc1, Trim41, Chmp5, Vim, Arhgef2
